Relations of Homo sapiens RPL10L in MSigDB transcription factor motif sets, through Pathway Commons

RPL10L has its expression controlled by NKX2-1.